Orbital separation excessive
Homo sapiens, DisGeNET, all sources

UMLS: C0020534
Class: Finding

Score 0.3 or more (1):
EFNB1

Score 0.1 to 0.3 (589):
ACOX1, ACTA1, ACTA2, ACTB, ACTG1, ACY1, ADK, AGA, JAG1, AKT1, ALX3, ANK1, APC, ARVCF, ATP6V1A, ATP6V1B2, ATP6V1E1, ATRX, AVP, NKX3-2, BGN, BMP2, BMPR1A, BRCA1, BRAF,
BRCA2, BUB1B, CAMK2A, RUNX2, CBL, CCND2, CD79A, CD79B, CDC42, CDH1, CDH11, CENPF, CHD3, CHD4, CHRNA1, CHRND, CHRNG, CNTN1, COL1A1, COL1A2, COL2A1, COL3A1, COL11A1, COL11A2, COMT,
COX7B, CSNK2A1, CTBP1, CTNND1, CTNND2, DDX3X, DHCR7, DLX4, DNMT3A, DNMT3B, DPH1, SLC26A2, DUSP6, DVL1, DVL3, DYRK1A, MEGF8, ELN, ERCC2, ERCC3, ERCC4, ERF, EXT2, EZH2, FANCA,
FANCC, FANCD2, FANCE, BPTF, FANCB, FANCF, FANCG, FBN1, GPC4, FGD1, FGF3, FGF8, FGF10, FGF14, FGFR1, FGFR3, FGFR2, FH, FOXC1, FOXE3, FLI1, FLII, FLNA, FLNB, MTOR,
FUCA1, FZD2, GATA6, GBA1, GJA1, GK, GPC3, GLB1, GLE1, GLI3, GNRH1, GNRHR, GP1BB, GTF2E2, H3-3A, HBA1, HBA2, HELLS, HNRNPH2, HNRNPU, HRAS, HSD17B4, HSPG2, IGHM, IGLL1,
INPPL1, INSR, ITGA3, ANOS1, KCNH1, KCNJ2, KISS1, KRAS, LBR, LETM1, LIG4, LMNA, LOX, LRP2, LRP4, LRP5, SMAD3, SMAD4, MAF, MAT2A, MEF2C, MID1, KMT2A, MLLT1, MMP2,
ALDH6A1, MOCS1, MOCS2, MT-ATP6, MT-CO1, MT-CO2, MT-CO3, MT-ND1, MT-ND4, MT-ND5, MT-ND6, MT-TF, MT-TH, MT-TL1, MT-TQ, MT-TS1, MT-TS2, MT-TW, TRIM37, MUSK, MYH3, MYH11, MYLK, MYOD1, NEB,
NF1, NFIX, TONSL, NONO, NOTCH2, NOTCH3, NRAS, ROR2, DDR2, NUP88, PAFAH1B1, PAX3, PAX6, PDE4D, PDE6D, PEPD, PEX1, PEX6, PIGA, PIK3CA, PIK3R1, PIK3R2, PITX2, PMM2, EXOSC9,
POLR2F, POR, PPP1CB, PPP2CA, PPP2R1A, PPP2R5D, PPP3CA, PRKAR1A, PRKG1, MAP2K1, MAP2K2, PRPS1, MASP1, PSMD12, PTCH1, PTEN, PTH1R, PTPN11, PEX2, PEX5, PYCR1, ALDH18A1, RAD51, RAD51C, RAF1,
RAPSN, RASA2, RB1, DPF2, RET, RIT1, RMRP, RPL5, RPL35A, RPS6KA3, RPS7, RPS19, RRAS, RREB1, RYR1, SCN1A, SET, SIM1, SKI, SKIC2, SMO, SMS, SOS1, SOS2, SOX9,
SOX10, STAT3, STIM1, TAC3, TACR3, MAP3K7, TBX1, TAFAZZIN, TBCD, TBCE, TBX2, TBX15, TCF3, TCF12, TCOF1, TFAP2A, TFAP2B, TGFB2, TGFB3, TGFBR1, TGFBR2, THRA, TPM2, TPM3, TTN,
HIRA, TWIST1, UBE2A, UFD1, UMPS, WHCR, NSD2, NELFA, WNT5A, XRCC2, YWHAE, ZIC1, ZIC3, RNF113A, BRPF1, SHOC2, PDHX, MFAP5, HMGA2, ALX1, LZTR1, USP9X, RBM10, SMC1A, LAGE3,
TRRAP, LTBP4, OGT, OFD1, PEX3, CNTNAP1, ITGA8, CDK10, CASK, CDK13, DCHS1, PTCH2, EED, GPAA1, CCNK, DPM1, FGF17, CACNA1G, HERC1, SEMA5A, FIBP, TRIP12, TRIP4, SNAP29, COG1,
HS6ST1, RECQL4, EIF2AK3, CHST3, PIGL, TBX4, ADAMTS3, POLR1C, SEC24C, SKIC3, SEMA3E, TMEM94, KIAA0586, PTDSS1, ZEB2, ZBTB24, KIAA0753, RUSC2, SEC24D, FIG4, WASHC5, MED12, SLC12A6, AKT3, GNE,
ABCC9, LRPPRC, IRX5, ZMPSTE24, APC2, KLHL41, MAD2L2, ZBTB18, SEC23A, FBLN5, DEAF1, COLEC10, STAMBP, SPINT2, EBP, TBR1, SIX2, RAI1, ZMYND11, WDR4, CPLX1, TXNL4A, CIT, POLR3A, IL1RAPL1,
AP4S1, MAN1B1, MRAS, CHSY1, IQSEC2, SPART, NFASC, POGZ, MAPK8IP3, PACS2, KATNIP, CAMTA1, RPGRIP1L, SMCHD1, SPECC1L, SIK3, MED13L, DICER1, GRIP1, TGDS, SUZ12, KAT6B, ATP6V0A2, PIGN, LEMD3,
POLR1A, SIN3A, SH2B1, PARS2, NSMF, SETBP1, AUTS2, TCTN3, KIFBP, PHGDH, B3GAT3, FGF20, ELP4, B9D1, FOXP1, AFF4, INTU, AHDC1, PGAP2, CCDC22, SETD2, UBE2T, ANKRD11, BLNK, DSE,
SLC25A24, PSAT1, EFEMP2, VSX1, SLC45A1, SOST, TPRKB, WDPCP, POLR1D, RLIM, TMEM216, RSRC1, WAC, ACTL6B, PTRH2, SUFU, FGFRL1, RIPK4, TMCO1, BNC2, QRICH1, NSUN2, MKS1, PHIP, FANCL,
RFWD3, CEP55, FANCI, ASXL2, SLC29A3, CHD7, OSGEP, PIGV, PEX26, PACS1, VAC14, TENM3, WDR11, NUP133, NGLY1, ERMARD, MCTP2, CPAP, HDAC8, KLHL7, SMG9, ALG1, ANKH, LRRC8A, FAM20C,
KIF15, CCDC47, KNL1, RPGRIP1, NUP107, SALL4, THOC2, ADGRG6, GATAD2B, TBC1D24, SHROOM4, ARID1B, HACE1, WDR35, CC2D2A, DOCK6, CHD8, ZSWIM6, FANCM, EPG5, KMT2C, ALX4, PROK2, BCORL1, PIEZO2,
FAM111A, MRPS14, XYLT2, NSD1, LMBR1, NXN, BCL11B, TMEM237, CPLANE1, COLEC11, ALG8, TMEM231, FAT4, SRD5A3, TBL1XR1, PALB2, ALG9, EHMT1, CSPP1, TCTN2, ALG13, GREB1L, FRAS1, CEP290, FBXO11,
B9D2, ASXL3, SLC2A10, SPRY4, MED25, DDX59, TRAPPC9, CDCA7, BRIP1, BLTP1, ANTXR1, TMEM107, SLX4, KISS1R, MYPN, PIGO, TMEM87B, WDR73, PIGY, COL27A1, UBE3B, RSPRY1, TICRR, TMEM67, STRADA,
PGAP3, IFT43, TP53RK, CHST14, C12orf57, TWIST2, PROKR2, DNAJC21, MPLKIP, AMER1, A2ML1, B3GLCT, CCBE1, CEP120, ESCO2, FREM1, SPRED1, BMPER, ASXL1, FLCN, TAPT1, TUBB, JMJD1C, PHACTR1, EBF3,
NALCN, KANSL1, PIGW, DOK7, SH3PXD2B, FAM149B1, FREM2, CTU2, KIF7, KBTBD13, GTF2H5, RNU4ATAC, TTN-AS1, SCN1A-AS1
